cytokinin biosynthetic process
Mus musculus, Gene Ontology annotations

The chemical reactions and pathways resulting in the formation of cytokinins, a class of adenine-derived compounds that can function in plants as growth regulators.

Identifier: GO:0009691
Synonyms: cytokinin anabolism; cytokinin biosynthesis; cytokinin formation; cytokinin synthesis
Parent terms: is a cytokinin metabolic process; is a hormone biosynthetic process
Aspect: biological process
Evidence codes: TAS traceable author statement

Genes annotated directly (1):
- Psg18 (pregnancy specific beta-1-glycoprotein 18): acts upstream of or within, TAS PMID:11805154
